Organism: Homo sapiens
Source: Enrichr library GWAS Catalog 2025
Set type: genes mapped to variants associated with a trait
Resource: https://www.ebi.ac.uk/gwas

Genes (72):
- GMIP (GEM interacting protein)
- GSTA2 (glutathione S-transferase alpha 2)
- AFF1 (ALF transcription elongation factor 1)
- PEPD (peptidase D)
- MAFF (MAF bZIP transcription factor F)
- NRBF2 (nuclear receptor binding factor 2)
- TP53BP1 (tumor protein p53 binding protein 1)
- EBF1 (EBF transcription factor 1)
- CTDSPL2 (CTD small phosphatase like 2)
- HGFAC (HGF activator)
- ANGPTL4 (angiopoietin like 4)
- TRIB1 (tribbles pseudokinase 1)
- FADS2 (fatty acid desaturase 2)
- GRB14 (growth factor receptor bound protein 14)
- MYBPC3 (myosin binding protein C3)
- DR1 (down-regulator of transcription 1)
- PLTP (phospholipid transfer protein)
- HERPUD1 (homocysteine inducible ER protein with ubiquitin like domain 1)
- NEIL2 (nei like DNA glycosylase 2)
- KLF14 (KLF transcription factor 14)
- TECTB (tectorin beta)
- COBLL1 (cordon-bleu WH2 repeat protein like 1)
- HPR (haptoglobin-related protein)
- NFE2L3 (NFE2 like bZIP transcription factor 3)
- PSD3 (pleckstrin and Sec7 domain containing 3)
- MSL2 (MSL complex subunit 2)
- RSPO3 (R-spondin 3)
- PCIF1 (phosphorylated CTD interacting factor 1)
- SNX13 (sorting nexin 13)
- NAT2 (N-acetyltransferase 2)
- EGR2 (early growth response 2)
- APOB (apolipoprotein B)
- PLB1 (phospholipase B1)
- GALNT2 (polypeptide N-acetylgalactosaminyltransferase 2)
- MAMSTR (MEF2 activating motif and SAP domain containing transcriptional regulator)
- BUD13 (BUD13 spliceosome associated protein)
- KPNB1 (karyopherin subunit beta 1)
- A1CF (APOBEC1 complementation factor)
- MTARC1 (mitochondrial amidoxime reducing component 1)
- PGS1 (phosphatidylglycerophosphate synthase 1)
- SNX17 (sorting nexin 17)
- EYA2 (EYA transcriptional coactivator and phosphatase 2)
- CFAP97D1 (CFAP97 domain containing 1)
- DPEP2 (dipeptidase 2)
- MLXIPL (MLX interacting protein like)
- INSR (insulin receptor)
- SLC44A4 (solute carrier family 44 member 4)
- MYOF (myoferlin)
- FSTL4 (follistatin like 4)
- UBXN2B (UBX domain protein 2B)
- TDRD15 (tudor domain containing 15)
- FOSL2 (FOS like 2, AP-1 transcription factor subunit)
- LIPC (lipase C, hepatic type)
- MPP3 (MAGUK p55 scaffold protein 3)
- PMAIP1 (phorbol-12-myristate-13-acetate-induced protein 1)
- CMIP (c-Maf inducing protein)
- DPEP3 (dipeptidase 3)
- LPL (lipoprotein lipase)
- CAPN3 (calpain 3)
- MC4R (melanocortin 4 receptor)
- CYP26A1 (cytochrome P450 family 26 subfamily A member 1)
- ABCA1 (ATP binding cassette subfamily A member 1)
- CETP (cholesteryl ester transfer protein)
- GPAM (glycerol-3-phosphate acyltransferase, mitochondrial)
- DOCK7 (dedicator of cytokinesis 7)
- BMAL1 (basic helix-loop-helix ARNT like 1)
- HSPA4 (heat shock protein family A (Hsp70) member 4)
- VEGFA (vascular endothelial growth factor A)
- PCCB (propionyl-CoA carboxylase subunit beta)
- TMEM175 (transmembrane protein 175)
- AQP9 (aquaporin 9)
- MACROD1 (mono-ADP ribosylhydrolase 1)

Set: TRIGLYCERIDE LEVELS IN CURRENT DRINKERS
